Organism: Gallus gallus
Source: miEAA, miRBase Seed family mature

microRNAs (1):
- gga-miR-1627-3p

microRNA set: AGCCACG
